# aspartic endopeptidase activity, intramembrane cleaving

Organism: Caenorhabditis elegans
Source: Gene Ontology annotations
Aspect: molecular function
Evidence codes: IBA biological aspect of ancestor; IDA direct assay; IEA electronic annotation; ISS sequence or structural similarity

Catalysis of the hydrolysis of nonterminal peptide bonds in a polypeptide chain, occurring within a membrane.

Genes annotated directly (6):
- hop-1 (Presenilin hop-1): enables, IEA
- imp-1 (IntraMembrane Protease (IMPAS) family): enables, IEA; IBA; ISS PMID:15533247
- imp-2 (Intramembrane protease 2): enables, IDA PMID:29137240; IEA; IBA
- imp-3 (IntraMembrane Protease (IMPAS) family): enables, IEA; IBA
- sel-12 (Presenilin sel-12): enables, IEA
- spe-4 (Presenilin spe-4): enables, IEA

Identifier: GO:0042500
Parent terms: is a aspartic-type endopeptidase activity
